# MYC (MYC proto-oncogene, bHLH transcription factor) (part 1 of 9)

Organism: Homo sapiens
Source: UniBind robust binding sites
Method: ChIP-seq peaks with a well-placed motif match, within 1000 bases of a transcription start site; from most of the collection's experiments

Genes with a site, most supported first (25119):
IPO7 CCDC86 AP000777.2 CCDC47 DDX42 KLF16 ZNF460 ZNF460-AS1 MRPL3 LOC105374114 ANAPC10 ABCE1 ENSG00000285713 NPM1 MTHFD1L MRPL15 CENPP NOL8 TBL1X UBQLN4 HNRNPF SLC3A2 METTL1 EEF1AKMT3 ENSG00000257921
GPN3 FAM216A INO80 RTF1 AC106028.2 AC106028.4 EIF4A1 ENSG00000264772 G6PC3 ENSG00000279069 SRSF1 ENSG00000266086 SNRPD1 DUS3L QTRT1 URI1 EXOSC5 BCKDHA NOL10 RN7SL832P METAP1D HSPD1 HSPE1 HSPE1-MOB4 NUCLEOLIN
ING5 NOP56 MIR1292 SNX5 MGME1 RRP1 MSL2 GOLIM4 SCFD2 LARP1 PAK1IP1 C6orf52 WTAP AC072054.1 AIMP2 PMS2 SNHG26 SNHG15 IARS1 RBM3 AC115618.1 DKC1 MRTO4 EMC1 HNRNPR
TAF12 ENSG00000229388 YBX1 RBM15 RBM15-AS1 NRAS UBAP2L LTAP1 LAMTOR2 UTP25 BX323046.2 COX20 GDI2 AL596094.1 DDX21 MXI1 SMC3 NAT10 SNHG1 SNORD25 SNORD26 KMT2D SPRYD4 DDX54 RITA1
GCN1 PUS1 ENSG00000255992 CUL4A OSGEP APEX1 JKAMP L3HYPDH GABPB1-IT1 GABPB1 ENSG00000244879 CLN6 ENSG00000260007 RSL1D1 ENSG00000263307 XPO6 ZNF771 GOT2 ENSG00000245768 APRT DPH1 PFAS AC020558.1 PEMT PSME3
NME1-NME2 NME1 NME2 SNHG16 AC015802.4 MFSD11 SEC14L1 SNHG20 SCARNA16 MIR6516 SGTA CCDC124 ZNF146 ZNF565 RPS11 ZNF628 ENSG00000269859 WDR43 PNPT1 PCBP1-AS1 POLR1B TRPC4AP SRSF6 ENSG00000288000 HSF2BP
RRP1B YDJC RPL14 IFRD2 PBRM1 GNL3 RIOX2 ALG3 EEF1AKMT4 EEF1AKMT4-ECE2 PACRGL TMA16 ZBTB35 WDR36 AC008572.1 HSPA9 DIAPH1 ENSG00000228737 TCERG1 RIOK1 CAGE1 MDN1 SLC18B1 LTV1 DNAAF5
PRKAR1B PUS7 REPIN1 ENSG00000253695 PINX1 POP1 RIDA PABPC1 PUF60 ENSG00000287222 SLC33A2 CCDC107 RMRP SECISBP2 SURF6 GEMIN8 ENO1 ENO1-AS1 SRM DHDDS SMIM12 GNL2 AL513220.1 PLK3 AL356488.2
SCARNA2 MRPS21 MRPL24 B4GALT3 CENPF URB2 TAF5L ENSG00000289057 HNRNPU BX323046.1 NUDT5 CDC123 SELENOOLP PDSS1 ENSG00000279212 ZNF485 CAP1P2 SUPV3L1 RPS24 GLUD1 SHLD2 NOC3L PPRC1 NOLC1 HPS5
GTF2H1 LDHA PRMT3 WDR74 TAF1D BKGD ENSG00000284057 DPAGT1 ZNF202 ENSG00000290080 ITFG2-AS1 ITFG2 ENSG00000258325 PTGES3 R3HDM2 R3HDM2-DT KICS2 ENSG00000243024 PWP1 ANAPC7 FBXW8 PSMD9 ENSG00000256950 AC069503.4 HMGB1
PRMT5 PRMT5-DT IPO4 AL136295.17 MAX DCAF4 ANGEL1 AEN IFT38 FUS HERPUD1 NOB1 C1QBP EIF5A LIG3 NLE1 RPL19 NAGLU ENSG00000266929 CLTC AC091271.1 SRSF2 MIR636 SLC25A10 ASPSCR1
FASN SEH1L TAF4B LONP1 CATSPERD TNPO2 RAD23A SUGP2 ARMC6 POLR2I ENSG00000279504 TBCB HNRNPL CCDC61 DHX34 ENSG00000288827 CTU1 U2AF2 RPS5 MIR4754 RRM2 DDX1 CAD GTF3C2 GTF3C2-AS2
PNO1 DNAAF10 MXD1 MCEE MPHOSPH10 HK2 KDM3A RANBP2 DDX18 CARF WDR12 NDUFS1 EEF1B2 ENSG00000277502 ATIC PTMA NRSN2-AS1 ESF1 NDUFAF5 XRN2 AL117332.1 SCAND1 PRPF6 URB1 ENSG00000256073
UBE2G2 ENSG00000236519 TRMT2A RANBP1 PITPNB TTC28-AS1 ENSG00000277460 TRNT1 CHCHD4 TMEM43 ENSG00000184220 PDIA5 CNBP LOC105374101 YEATS2 TFRC NCBP2 NCBP2AS2 NOP14 GRK4 LYAR ZBTB49 PAICS PPAT G3BP2
USO1 PPID NSUN2 SRD5A1 CCT5 ATPSCKMT TTC33 ATG12 AP3S1 RAD50 ENSG00000280987 SNHG4 UBE2D2 CNOT8 RNF145 AC134043.2 NOP16 HIGD2A RNF44 PRR7 NOL7 ENSG00000261071 NUP153 ENSG00000272269 C6orf62
LINC02828 CNPY3 ENSG00000287825 POLR1C VEGFA TNFRSF21 CD164 AL359711.2 RPF2 RPS12 EIF3B CBX3 DDX56 PPIA ZCWPW1 MEPCE DNAJC2 PSMC2 NAMPT POLR3D MIR320A UBR5 EIF3E PUM3 ENSG00000289552
RCL1 AL512604.3 EBLN3P MIRLET7A1HG TXN SET MAN1B1 MAN1B1-DT PRDX4 DDX3X ZNF593 ENSG00000289452 PTP4A2 LOC128031832 S100PBP YARS1 UTP11 ENSG00000285728 B4GALT2 ZZZ3 WNT2B TSACC CCT3 POGK TSNAX
TSNAX-DT TSNAX-DISC1 ENSG00000287856 AHCTF1 TASOR2 CCDC6 PPA1 TRIM8 ENSG00000272933 PDCD11 ATP5MK SFXN4 RPLP2 SPTY2D1 B3GAT3 PAAF1 COA4 PRDM10 PRDM10-DT SLC38A2 ENSG00000258017 CDK4 MIRLET7IHG AC048341.2 NT5DC3
ENSG00000257327 UQCC6 NAA25 DHX37 ZNF84 ZNF84-DT XPO4 UCHL3 ENSG00000261553 ARF6 GOLGA5 EIF3J EIF3J-DT DTWD1 FAM227B C15orf61 IQCH-AS1 IMP3 AC105020.6 PGP ENSG00000140650 TMEM186 KNOP1 IQCK ENSG00000291073
POLR3E MAZ TENT4B DDX19A DDX19A-DT TSR1 ENSG00000289388 RPL23A SNORD42B KPNB1 ATP5MC1 LUC7L3 ARHGDIA TBCD RNMT MIMS1 DYM ATP8B1-AS1 TXNL4A PTBP1 CD320 ILF3 TRMT1 DDX39A UBA52
PDCD2L SNRPA GEMIN7 PRMT1 IL4I1 ATF5 NUP62 C19orf48P ZNF587B TMEM18 ODC1 ENSG00000257135 PUM2 TRMT61B TTC27 ATL2 SRSF7 GEMIN6 ZFP36L2 LINC01126 LRPPRC ENSG00000288707 PCBP1 TET3 AC073046.1
MTHFD2 AC073263.2 MAT2A NIFK VMA22 IMP4 DARS1 DARS1-AS1 NR4A2 DCAF17 METTL8 ZC3H15 NABP1 ENSG00000288900 CASP8 NOP58 ANKMY1 DUSP28 HM13 AHCY TOP1 TOMM34 NCOA5 BRWD1 ENSG00000255568
ENSG00000260924 ENSG00000289481 PES1 FOXRED2 IMPDH2 AC137630.3 ABHD14B RPL29 RFT1 HSPBAP1 PARL RPSAP31 ENSG00000283765 EIF4G1 ENSG00000289385 DRC9 HNRNPDL SLC39A8 SEC24D PGRMC2 ENSG00000151611 SLC9A3-OT1 ENSG00000225138 TARS1 ENSG00000249572
DIMT1 NLN SGTB ATOX1 LOC100652758 G3BP1 MXD3 CANX RACK1 SNORD95 FKBP5 BYSL MED20 ENSG00000288721 SLC29A1 EEF1A1 NDUFAF4 HDAC2 ENSG00000228624 CITED2 EPM2A AL023806.1 POLD2 TMEM248 YWHAG
LUC7L2 ZNF783 RRS1 RRS1-DT ENSG00000253669 EBAG9 EBAG9UORF PVT1 ZCCHC7 LOC105376034 HNRNPK TSTD2 NCBP1 SLC44A1 POLE3 C9orf43 ARPC5L LRSAM1 RPL12 FPGS GTF3C4 DDX31 RALGDS PMPCA ENTR1
RPL10 AC245140.2 RPL22 ACOT7 AL031848.2 NECAP2 RCC1 MECR RBBP4 YRDC C1orf122 CTPS1 EBNA1BP2 CFAP57 MIR6733 IPO13 ENSG00000288573 EIF2B3 AKR1A1 COA7 AMPD2 GNAT2 WDR77 ATP5PB SLC16A1
ENSG00000226419 WARS2 WARS2-AS1 UBE2Q1 MIR9-1HG GPATCH4 POU2F1 ENSG00000272205 SNRPE SMYD2 TOMM20 MTR PFKFB3 PFKFB3-AS1 MLLT10 MTPAP ENSG00000226200 DNA2 DNAJC9 DNAJC9-AS1 ADK VDAC2 PTEN ERLIN1 C10orf95-AS1
EIF3A ENSG00000289126 RGS10 TIAL1 PGAP2 CLP1 ZFP91 ENSG00000255073 PRPF19 ENSG00000257052 TKFC DDB1 ATL3 MACROD1 RAD9A IGHMBP2 MRPL21 MRPL48 NARS2 CTSC LOC101929174 VPS26B NCAPD3 NOP2 COPS7A
ENSG00000288814 AEBP2 LDHB ENSG00000285854 TUBA1C ENSG00000258101 EIF4B PA2G4 RXYLT1 EEA1 MRPL42 TDG ENSG00000288744 ALKBH2 MAPKAPK5 MAPKAPK5-AS1 ENSG00000292259 TRIAP1 GATC RAN SFSWAP EP400P1 GTF3A SUGT1 SUGT1-DT
RBM26 RBM26-AS1 TFDP1 CHAMP1 NRL DCAF11 TRMT5 SLC38A6 CIPC ENSG00000259164 GTF2A1 GTF2A1-AS1 SNHG10 SCARNA13 GLRX5 DPH6 DPH6-DT BLOC1S6 ENSG00000260170 ENSG00000259424 UQCC4 ABCA17P TRAP1 UBFD1 EARS2
SH2B1 AC133550.3 CHD9 UTP4 CHTF8 DERPC GCSH ENSG00000260643 ENSG00000284512 RNF166 CTU2 ENSG00000197912 TCF25 GEMIN4 DBIL5P GLOD4 MRM3 CLUH AC005696.1 MYBBP1A DHX33 ENSG00000262099 WRAP53 TP53 NAA38
TLCD1 RSAD1 MBTD1 AKAP1 VMP1 PTRH2 USP32 ARSG NT5C ENSG00000279035 USP36 FOXK2 PRELID3A RNF138 ENSG00000265008 CIRBP DAZAP1 MBD3 TIMM13 NDUFA11 ENSG00000267740 VMAC ENSG00000267314 PDE4A RPL18A
ARRDC2 REX1BD FBL ACTMAP PPP1R13L POLR1G SLC1A5 AC008622.2 POLD1 THADA PPP4R3B PPP4R3B-DT SMYD5 GCFC2 AC005034.6 STARD7 ENSG00000204685 SLC20A1 ENSG00000237753 SLC35F5 PKP4 CCDC148 NFE2L2 AC079305.1 PMS1
ORMDL1 MARS2 MIR153-1 HDAC4 HDAC4-AS1 STK25 ENSG00000289555 PDYN-AS1 TRMT6 MCM8 ENSG00000286235 GZF1 NANP ZNF337-AS1 MCTS2 HEMK2 SOD1 ENSG00000234509 IFNAR1 ENSG00000289238 WDR4 THOC5 TEF USP4 PARP3
RRP9 ACY1 DCP1A POGLUT1 LRRC58 BTNL12P TPRA1 RUVBL1 CDV3 KPNA4 KRT8P12 ZNF639 TRA2B LAP3 DHX15 DANCR LOC107986281 MIR4449 SNORA26 UBE2D3 SLC9B2 GAR1 GAR1-DT LARP1B NDUFC1
NAA15 TENT4A NADK2 MRPS27 RIOK2 AC008883.3 SEC24A CAMLG SMAD5 ENSG00000275646 PAIP2 LARS1 GEMIN5 HMMR NUDCD2 ENSG00000246334 NHP2 ENSG00000289726 SSR1 TXNDC5 NUDT3 YIPF3 XPO5 POLH SLC35B2
UBE3D REV3L TRAF3IP2-AS1 NUS1 ENSG00000289372 NCOA7 PHF14 CCDC126 ENSG00000196295 GARS1 EIF4H SLC25A13 PDAP1 BUD31 MCM7 SLC12A9 SLC12A9-AS1 FAM3C PDIA4 NOM1 AGPAT5 ENSG00000249898 UBE2V2 PTDSS1 ATAD2
SQLE SQLE-DT SMARCA2 SIGMAR1 TRIM14 TEX10 TMEM268 ENSG00000289285 DNLZ NALT1 FAM120C ALG13 MRPL20 DNAJC11 PARK7 KDM1A TEX46 PAFAH2 C1orf232 ARID1A YTHDF2 AL109945.1 TSLIG1 AIRIM MTF1
ENSG00000230955 LRRC41 UQCRH SRSF11 LRRC8B CDC7 SLC71A1 ENSG00000288826 PRPF3 ADAR TAGLN2 UFC1 TADA1 SFT2D2 ZBTB37 GAS5 RASAL2 RASAL2-AS1 DYRK3 DYRK3-AS1 WDR26 PARP1 COQ8A ABCB10 B3GALNT2
TFB2M CNST GTPBP4 AL359878.1 ANKRD16 FBH1 RPP38 RPP38-DT MIR1915 EPC1 ENSG00000233825 ZNF33A ZNF33B LOC105378268 SGMS1 ASCC1 ANAPC16 ENSG00000288559 COMTD1 ALDH18A1 ZNF518A AC021037.1 RRP12 ZFYVE27 PDCD4
ENSG00000203497 MTG1 NUP98 MRPL17 ESRRA KDM2A DHCR7 DHCR7-DT DGAT2 DGAT2-DT TMEM123 ENSG00000289124 HSPA8 RPUSD4 SIRAL1 AC087239.1 ENSG00000289928 CD63 CD63-AS1 XPOT NAP1L1 ERP29 RPLP0 PXN-AS1 CAMKK2
MLXIP DIABLO AC137590.2 RPL21 ENSG00000275294 SLC7A1 ALG5 EBPL KPNA3 AL136301.1 ENSG00000233672 RNASEH2B ENSG00000280129 BCL2L2 DNAAF2 GNPNAT1 GNPNAT1-DT TIMM9 KIAA0586 WDR89 LOC105370532 MTHFD1 ENSG00000234911 VPS18 MINDY2
MINDY2-DT PARP16 ULK3 C15orf40 ENSG00000288850 ENSG00000260608 CHD2 MIR3175 TM2D3 ENSG00000289028 RPS2 ENSG00000255198 SNORA78 ZNF598 SNORD60 ENSG00000281010 TRAF7 SNHG19 ABCA3 ZNF263 ENSG00000258186 PLK1 ZNF48 MIR762HG MIR4519
ARMC5 SETD6 ENSG00000289004 ENSG00000261884 MPHOSPH6 ENSG00000261029 NUP88 RPAIN ENSG00000288748 ENSG00000288929 CYB5D1 ELAC2 TTC19 ZSWIM7 PLD6 SREBF1 TMEM97 DHRS13 SSH2 P3H4 AKAP1-DT AC139530.1 ENSG00000262660 MRPL12 PYCR1
USP14 RPRD1A SMAD2 MEX3C AC064801.1 CNDP2 AC090360.1 RBFA SPPL2B LSM7 MLLT1 KEAP1 ILF3-DT IER2 AC011446.3 ZNF566 ZNF566-AS1 TIMM50 ARHGAP35 GRWD1 SNRNP70 TRIM28 ENSG00000267858 RNASEH1 RNASEH1-DT
ENSG00000286905 WDR35 WDR35-DT MEMO1 BIRC6 THUMPD2 TSGA10 BCL2L11 ZC3H8 TMEM185B UGGT1 ENSG00000289982 METTL5 STAT1 BCS1L ZNF142 RHBDD1 ENSG00000290086 ITPA ENSG00000289494 KAT14 PET117 NXT1 ENTPD6 ASXL1
TGIF2 TGIF2-RAB5IF DHX35 ENSG00000261431 AL023803.3 OSER1 OSER1-DT CSE1L CSE1L-DT ZFAS1 UCKL1 ENSG00000156273 HLCS PSMG1 PDXK SLC19A1 HDHD5 HDHD5-AS1 GNB1L RTL10 ENSG00000289960 LZTR1 AC002470.1 PRR14L Z95114.4
CSNK1E ATF4 ADSL ENSG00000284431 TTLL12 NUP50 NUP50-DT TBC1D22A TRCR1 ITPR1 ITPR1-DT MRPS25 ANKRD28 SLC25A38 AC104850.2 SCAP ENSG00000174840 AC092418.2 SLC25A26 NAA50 TMCC1 TMCC1-DT SRPRB AC080128.2 STAG1
GYG1 CCNL1 AC092944.1 TBL1XR1 AC131235.3 FBXO45 WDR53 SLBP GUF1 UBA6 UBA6-DT RUFY3 GRSF1 SDAD1 ENSG00000246560 NOCT NAF1 TMEM192 GALNT7-DT DNAH5 NUP155 JMY NREP SAR1B MATR3
HNRNPAB ENSG00000289390 HMGB3P22 MRNIP MRNIP-DT MGAT1 PSMG4 LYRM4-AS1 HMGN4 KCTD20 PXT1 FOXP4 FOXP4-AS1 HSP90AB1 SYNCRIP ENSG00000271793 GET4 SNX8 FOXK1 EIF2AK1 HNRNPA2B1 SUMF2 CCT6P1 LINC03006 CCT6A2P
LOC100996437 GTF2I FAM133B CDK6 ALKBH4 LRWD1 MIR5090 ENSG00000228393 RBM28 RNU7-27P NRF1 AC078846.1 LINC-PINT AC083880.1 TPK1 ASAH1 PPP3CC MAK16 MCM4 PRKDC NSMAF E2F5 ENSG00000260493 AC011773.1 MTERF3
NDUFB9 TATDN1 THEM6 LNCOC1 AC108002.1 ZNF696 HSF1 BOP1 C8orf82 KDM4C NOL6 UBAP2 ENSG00000288949 RN7SKP114 TOMM5 ENSG00000256966 ABHD17B C9orf85 AGTPBP1 ISCA1 FBXW2 B3GALT9 RABEPK PTGES2 PTGES2-DT
NTMT1 REXO4 MIR4674 SNHG7 MORF4L2 ENSG00000231154 ENSG00000272438 SDF4 B3GALT6 ATAD3B NADK LRRC47 DDI2 SRSF10 TMEM222 KHDRBS1 SF3A3 ELOVL1 LOC107984948 SLC6A9 LINC01144 CDKN2C SERBP1 EVI5 BCAR3
MIR760 AL049796.1 ATP1A1 POLR3C RNF115 ANP32E SLC39A1 CREB3L4 THBS3-AS1 MIR92B UCK2 SLC19A2 Z99572.1 RRP15 TP53BP2 ENSG00000288999 SNAP47 JMJD4 IBA57 TARBP1 IRF2BP2 SUV39H2 ENSG00000272853 SKIDA1 CISD1
SIRT1 POLR3A PPIF STAMBPL1 FGFBP3-AS1 FGFBP3 FRAT2 ENSG00000225850 ENSG00000231188 SCD MCMBP SEC23IP SLC25A22 CAPRIN1 MTCH2 TMEM109-DT TMEM109 VPS37C STIP1 ENSG00000289486 CDC42EP2 CCDC85B PC ALG8 KCTD21-AS1
NPAT ATM HMBS FKBP4 GAPDH ENSG00000289046 CS ENSG00000257303 CCT2 MIR3913-1 MIR3913-2 RLIG1 TMPO TMPO-AS1 ARL1 AC063948.1 SLC41A2 DDX55 SCARB1 STX2 AKAP11 NUFIP1 GPALPP1 ABCC4 LAMP1
CCNB1IP1 BAZ1A-AS1 RPS29 CDKL1 AL359397.1 PPM1A ZBTB25 ZBTB1 ACYP1 ZC2HC1C ADCK1 ENSG00000279140 CDCA4 AVEN NOP10 NUTM1 SERF2 PKM PRMT2IP UBE2Q2P1 LINC00933 MCRIP2 TELO2 JPT2 ENSG00000255513
KCTD5 ENSG00000279901 SRRM2 SRRM2-AS1 EEF2K NDUFAB1 EXOSC6 CMTR2 LOC102723786 MAP1LC3B SLC7A5 PIEZO1 CDK10 LINC02166 FANCA RN7SL774P MPDU1 MPDU1-AS1 ENSG00000280046 GID4 ATPAF2 AKAP10 UTP6 AARSD1 PNPO
ENSG00000234494 NFE2L1 NFE2L1-DT POLG2 DDX5 SLC39A11 RPL38 NAT9 SLC38A12 H3-3B SRP68 AC120024.1 CEP131 NDUFAF8 P4HB IMPA2 ELP2 SLC39A6 ENSG00000288917 ATP5F1A NARS1 WDR18 FAM174C NDUFS7 LMNB2
YJU2 ENSG00000280247 ANGPTL6 EIF3G AC005785.1 MVB12A AC010319.3 TMEM147 TMEM147-AS1 ZNF529 ZNF529-AS1 BLOC1S3 CCDC9 AC008532.1 PPFIA3 UBE2S ENSG00000268750 KLF11 PDIA6 FOSL2 ENSG00000119812 FAM161A ENSG00000289247 ZNF638 KANSL3
ZC3H6 ARL5A PDK1 ENSG00000225205 OLA1 MFF MFF-DT LINC00471 PER2 ENSG00000283635 SDCBP2 SDCBP2-AS1 ZNFX1 SNORD12C ENSG00000277830 AURKA CSTF1 GMEB2 MHENCR ETS2 PRDM15 LSS MCM3AP-AS1 THAP7 THAP7-AS1
CRYBB2P1 RBFOX2 EIF3D MIEF1 RANGAP1 ACO2 SNU13 CENPM PIM3 SLC6A6 AC090945.1 NKIRAS1 NR1D2 RPSA ZDHHC3 MAP4 CELSR3 ENSG00000228350 PDHB ZBTB11 ZBTB11-AS1 RMP64 NEPRO-AS1 MCM2 ACAD9
ACAD9-DT STAG1-DT SLC33A1 ENSG00000284952 LOC105374174 TMEM41A TMEM41A-DT PAK2 MRFAP1 LCORL SMIM20 UBE2K TMEM33 ENSG00000249771 COX18 SNHG8 SNORA24 ELF2 ENSG00000288785 TMEM131L GALNT7 SPCS3 ENSG00000289149 SPCS3-AS1 LRP2BP
ENSG00000248925 PDCD6 PDCD6-AHRR BTF3 ENSG00000272525 RPS23 MBLAC2 POLR3G MACIR ENSG00000224032 SNORA13 SRFBP1 PPARGC1B BNIP1 ENSG00000253172 EEF1E1 LOC105374910 ENSG00000265818 E2F3 HMGA1 DNPH1 MCM3 GCLC ZNF292 LOC124901355
FBXL4 ASCC3 ENSG00000260000 GTF3C6 FBXO5 AL080276.2 PHF10 ANKMY2 ENSG00000289109 HIBADH ZNRF2 MPLKIP SUGCT UBE2D4 NUDCD3 VKORC1L1 TMEM243 POP7 NAMPT-AS1 DNAJB9 THAP5 IMMP2L TMEM168 STMP1 ENSG00000286171
AC073140.2 ENSG00000245281 GSR SLC20A2 SMIM19 ASPH MIR4470 ENSG00000245910 ZBTB10 FABP5 ENSG00000254027 NDUFAF6 ZNF706 C8orf33 ENSG00000232104 SLC25A51 ALDH1B1 FXN ENSG00000285130 EPB41L4B EXOSC2 QSOX2 SNAPC4 EIF2S3 UBA1
GNL3L OGT PGK1 ISG15 ACAP3 PUSL1 KCNAB2 PGD UBIAD1 PDIK1L TRAPPC3 THRAP3 NFYC ENSG00000272145 SCMH1 SLC2A1 ENSG00000288772 DPH2 NSUN4 FAF1 PRKACB SSX2IP GCLM EXTL2 SLC30A7
CHD1L MGST3 TMCO1 FAM20B IVNS1ABP DDX59 ELK4 RCOR3 LYPLAL1 LYPLAL1-DT TTC13 ARV1 ZNF496 ZNF692 ZNF692-DT ENKUR THNSL1 MAPK8 KAT6B CC2D2B ENTPD1-AS1 SLC25A28 ENSG00000260475 COX15 CUTC
ENSG00000285932 ARL3 SFXN2 GATD1 GATD1-DT PANO1 FJX1 SSRP1 ZDHHC5 FADS1 FADS2 HNRNPUL2 HNRNPUL2-BSCL2 EHD1 SLC35F2 DLAT H2AX EI24 ADIPOR2 ENSG00000256030 ENSG00000255966 BICD1 BICD1-AS1 SCAF11 ATF1
SLC11A2 ATP5MC2 ZC3H10 AC034102.7 SRGAP1 TBK1 CAND1 TBC1D15 HSP90B1 MIR3652 UNG ATXN2 DRC10 TPCN1 HSPH1 ESD SUCLA2 CLYBL METTL3 DTD2 ENSG00000203546 POLE2 L2HGDH DMAC2L MAP4K5
ATL1 SOCS4 WDHD1 FNTB ATP6V1D EIF2S1 AC007686.3 IRF2BPL CALM1 RPS6KA5 PAPOLA ENSG00000260806 TRMT61A ENSG00000260285 STARD9 TRPM7 LOC128092252 MAPK6 MAPK6-DT USP3 PIF1 SLC24A1 INTS14 TLE3 MLST8
LOC105371062 GSPT1 USP31 PALB2 DCTN5 CLN3 ENSG00000261832 AC009133.4 HIRIP3 INO80E SLC7A6OS PRMT7 AC009053.2 PDPR2P TMEM170A ENSG00000261717 SLC2A4 SENP3 PER1 COPS3 SMCR8 TOP3A TAOK1 AC068025.1 MIR4523
CASC3 DHX40 UNK MIR4738 FBF1 TK1 AFMID SMCHD1 CBX3P2 PTPN2 BCL2 ZNF236 UQCR11 ENSG00000267059 SAFB2 SAFB RPL36 MAP2K7 AC010336.1 KRI1 CDKN2D TMED1 C19orf38 SMARCA4 WIZ
MRPL34 LSM4 GATAD2A ENSG00000288919 RPS16 PSMC4 QPCTL SNRPD2 ODAD1 DBP BAX C19orf73 RPL13A VRK3 ZNF473 JOSD2 ZNF616 ZNF444 ZNF497 ENSG00000268230 ENSG00000269054 ENSG00000252211 TMEM18-DT MPV17 TTC7A
MCFD2 PUS10 PEX13 AC017083.1 USP39 POLR1A PTCD3 IMMT AC009309.1 EIF2AK3 LIPT1 ENSG00000273155 MTLN SFT2D3 RIF1 CDCA7 WDR75 ENSG00000288866 GTF3C3 MREG TTLL4 UBE2F UBE2F-SCLY DTYMK MRPS26
PIGU EIF6 ENSG00000235214 PHF20 SNHG17 LSM14B ENSG00000289236 TPD52L2 ENSG00000268858 ENSG00000290226 ENSG00000159216 HIRA HPS4 SRRD RHBDD3 EWSR1 ENSG00000213888 YWHAH TAB1 ZC3H7B POLR3H C22orf46P AL008718.2 SIRAL2 ATXN10
ZBED4 SETMAR TSEN2 CMC1 ZBTB47 ENSG00000230084 KIAA1143 KIF15 EXOSC7 LIMD1 ZNF589 RASSF1 RASSF1-AS1 RBM15B POC1A ATP6V1A MIX23 PCCB NCK1 NCK1-DT HLTF HLTF-AS1 TIPARP ABCF3 TBC1D14
RBPJ PGM2 PDS5A SRD5A3 ENSG00000288695 BMP2K NFKB1 BRD9 TRIP13 MARCHF6-DT MARCHF6 SKP2 LMBRD2 SLC30A5 COMMD10 ENSG00000271918 SLC12A2 SLC12A2-DT SLC22A4 HSPA4 ENSG00000279691 JADE2 UIMC1 RNF130 TMEM14B
TMEM14B-DT ENSG00000272162 MCUR1 CCND3 TMEM63B MRPL14 SUPT3H ATG5 AMD1 PEX3 ADAT2 RSPH3 TAGAP-AS1 INTS1 ENSG00000235944 ENSG00000291099 AC004895.1 CYCS GGCT MATCAP2 SEC61G SEC61G-DT TBL2 DMTF1 DBF4
SLC25A40 ZNF3 FBXL13 ARMC10 CAPZA2 WASL WASL-DT HILPDA HILPDA-AS1 ENSG00000273184 NDUFB2 NDUFB2-AS1 ABCF2 ABCF2-H2BK1 PCMTD1 ENSG00000228801 KLF10 EMC2 SYBU ENSG00000248050 FBXO32 ENSG00000289405 AC083843.2 CHRAC1 CPSF1
AC233992.3 RFX3 ENSG00000288963 DMAC1 NFIB UBE2R2 POLR1E PSAT1 BICD2 ZNF367 RAD23B KIAA1958 ENSG00000230185 CNTRL AL161731.1 MRPS2 PIERCE1 PHPT1 PRICKLE3 SPIN3 GNB1 PEX10 ENSG00000237436 H6PD CENPS
CENPS-CORT AL139424.1 STMN1 MIR3917 ENSG00000289291 TMEM39B AL445248.1 PHC2 MRPS15 MEAF6 PABPC4 AC093151.8 SLC2A1-DT RAD54L KTI12 AL445685.1 ENSG00000285839 NDC1 NFIA ITGB3BP EFCAB7 MIER1 ENSG00000271576 ZNHIT6 ZNF644
TRIM33 WDR3 GDAP2 TXNIP RPRD2 ENSG00000289593 HDGF ATF6 ATF6-DT RGS16 SMG7-AS1 GLRX2 PPP2R5A LINC02608 FLVCR1 FLVCR1-DT H3-3A AL732292.2 HEATR1 ZNF496-DT ENSG00000289728 USP6NL USP6NL-AS1 UPF2 ZNF438
ZNF248 ENSG00000236514 ZNF239 TFAM HNRNPH3 ENSG00000289592 KIF11 AL355490.2 MMS19 AVPI1 MRPL43 TWNK TAF5 PSTK DEAF1 TSPAN4 MADD FNBP4 LBHD1 UQCC3 ZNHIT2 AP003068.3 RBM14 RBM14-RBM4 CTTN
ENSG00000246889 PGM2L1 AP001085.1 MIR548AL TSKU ACAT1 AP002433.1 HINFP TEAD4 MAGOHB ETV6 APOLD1 ATF7IP PPFIBP1 DDX11 DDX11-AS1 PLEKHA8P1 ANO6 CACNB3 MCRS1 NCKAP5L BCDIN3D-AS1 MDM2 CEP83 CEP83-DT
NR2C1 UTP20 TTC41P PPP1CC ATXN2-AS TMEM116 PEBP1 SRSF9 ANAPC5 GTF2H3 EIF2B1 EP400 DDX51 NOC4L ZNF26 MIPEP PCOTH NUDT15 TUBGCP3 CDC16 SPTSSA HIF1A ENSG00000258777 ESR2 ZC3H14
DGLUCY MGA AFG2B DNAAF4 DNAAF4-CCPG1 TLN2 SPG21 MAP2K5 MAP2K5-DT MYO9A SENP8 COX5A AC105137.2 PDE8A CHSY1 SELENOS MPG CEMP1 MIR3178 HCFC1R1 THOC6 SPNS1 ENSG00000261067 SIAH1 AC099508.1
ZFP1 CFDP1 AC009163.7 TAF1C PELP1 PELP1-DT ARRB2 ZNF232-AS1 ZNF232 DVL2 B9D1 CRLF3 CDK5R1 NR1D1 ACLY KAT2A ATXN7L3 SLC25A39 NMT1 DCAKD CDK5RAP3 SNF8 ENSG00000289021 PHB1 XYLT2
DGKE MSI2 SNORD104 SNHG25 SNORA50C ENSG00000281311 NOL11 AMZ2 SLC16A6 JMJD6 METTL23 BIRC5 HEXD OGFOD3 TGIF1 SLC35D4 POLI ENSG00000277324 ZNF236-DT MADCAM1 CIRBP-AS1 NFIC ZBTB7A SH3GL1 RANBP3
RANBP3-DT ZNF121 MRPL4 FBXW9 GTPBP3 PGLS-DT PGLS COLGALT1 JUND C19orf12 ENSG00000289030 PDCD5 MAP4K1 EIF3K RPS19 TRAPPC6A SEC1P FTL AKT1S1 ZNF787 ZNF837 SH3YL1 ACP1 KHK LOC100505774
NDUFAF7 CEBPZ USP34 USP34-DT LINC02245 CEP68 PPP3R1 RPIA TMEM127 CIAO1 SNRNP200 REV1 UXS1 CCDC138 ANAPC1 STEAP3 DBI C2orf76 TMEM177 CERS6 FASTKD1 SLC25A12 NUP35 GLS FAM117B
DNPEP DNPEP-AS1 HDLBP FITM2 ENSG00000274760 SNAI1 ATP5F1E ENSG00000289837 USP25 SCAF4 SETD4 ENSG00000236677 VPS26C AP001412.1 ZNF295-AS1 ENSG00000288885 MAPK1 SMTN PATZ1 EIF4ENIF1 AL096701.4 SFI1 SREBF2 TCF20 TRABD
JAGN1 CRELD1 BRK1 CRTAP UBP1 KIF9 KLHL18 SMARCC1 DHX30 DALRD3 GPX1 UQCC5 TKT ARHGEF3 PXK ATXN7 NIT2 QTRT2 CCDC191 TMEM39A FAM162A UMPS ENSG00000288713 SEC61A1 ATP1B3
SIAH2 ENSG00000289005 RPL22L1 FNDC3B ENSG00000260261 NELFA GRPEL1 UGDH UGDH-AS1 UTP3 LIN54 TIGD2 OSTC AP1AR ENSG00000260526 JADE1 SNX25 CFAP97 ANKRD37 SETD9 KIF2A ENSG00000288643 TAF9 AK6 RAD17
TNPO1 RASA1 CAST SRP19 AC113410.4 PCBD2 ENSG00000279799 TCOF1 MAT2B RUFY1 HNRNPH1 ENSG00000280161 TMEM14C H2AC15 ABCF1 ENSG00000290047 SRPK1 SAYSD1 KLHDC3 MEA1 SRF BAG2 ENSG00000226803 KCNQ5 ENSG00000285844
SNHG5 MCM9 AL137009.1 HDDC2 RNA5SP221 TMEM181 ENSG00000270419 MPC1 ENSG00000261420 AL354892.1 LOC105375118 NUDT1 MRM2 ENSG00000286192 PALS2 HERPUD2 HERPUD2-AS1 YKT6 OGDH POM121 APTR RSBN1L DMTF1-AS1 ASNS COPS6
MET ZNF398 LOC728743 SLC4A2 ACTR3B ENSG00000289146 UBE3C DPYSL2 UBXN8 ERLIN2 LOC102723701 EIF4EBP1 AP3M2 AC103724.3 MRPS28 CFAP418 CFAP418-AS1 EIF3H PYCR3 ADCK5 ZBTB5 CARNMT1 GOLGA1 PTPA TMEM250
NOTCH1 TUBB4B USP9X RPL39 LOC107985694 HES4 PRDM2 RCC2 ENSG00000158747 SRRM1 TXLNA AK2 MANEAL FOXJ3 ERI3 LRRC40 AL353771.1 SAMD13 AC104506.1 PSRC1 TTF2 FALEC RFX5 RFX5-AS1 THEM4
CLK2 LMNA METTL25B ISG20L2 METTL13 PRDX6-AS1 TSEN15 LINC01703 RNF187 ENSG00000279306 RAB4A RAB4A-AS1 COG2 C1orf198 ENSG00000223393 ASB13 AL358780.1 ACBD5 ITGB1 ENSG00000230555 DDX50 SLC29A3 SEC24C LOC124902453 POFUT4
ENSG00000279689 WAPL WAPL-DT PANK1 SLF2 AL138762.1 NT5C2 PDZD8 IKZF5 ACADSB C10orf143 STK32C TMEM80 CHID1 TMEM9B ENSG00000254860 WEE1 LINC02709 TRIM44 LDLRAD3 SELENOH ENSG00000254732 TMEM132A TUT1 ENSG00000255508
SF1 ARL2 ARL2-SNX15 MALAT1 RNF169 THAP12 GVQW3 TSKU-AS1 TMEM123-DT DCUN1D5 REXO2 USP2-AS1 USP2 ZNF384 ENSG00000289303 U47924.1 BORCS5 LOH12CR2 ENSG00000244573 ENSG00000290040 TMEM117 KANSL2 SPATS2 POU6F1 ATF7
ATF7-NPFF CBX5 HNRNPA1 ATP2B1 ATP2B1-AS1 NUDT4 ENSG00000257252 UBE2N POLR3B PRDM4 DYNLL1 VPS33A ENSG00000256861 MPHOSPH9 MTRFR SBNO1-AS1 PGAM5 IL17D AL161772.1 USP12 ENSG00000289302 NAA16 DGKH TPT1 ENSG00000170919
MYCBP2 LOC127898562 PNP RABGGTA AL096870.6 AL096870.8 PPP2R3C PRORP ENSG00000258790 MIS18BP1 CNIH1 MAPK1IP1L PCNX4 PCNX4-DT AL161756.1 PTGR2 ENSG00000258653 TMED10 AL691403.2 POMT2 GSTZ1 CCDC88C CCDC88C-DT BUB1B RPUSD2
EXD1 CHP1 AC090527.3 USP3-AS1 CLPX ENSG00000260657 FEM1B SNUPN ENSG00000260235 ISG20 FANCI NR2F2 METTL26 CIAO3 TBL3 ENSG00000277602 ZNF500 ABCA15P AC009133.2 TAOK2 ALDOA AC093512.1 TBX6 ENSG00000280211 BCL7C
MIR762 STX4 AC026471.1 VPS35 ORC6 GPT2 NAE1 PDP2 CTCF LOC100505942 CENPT NIP7 COG8 NQO1 NQO1-DT ENSG00000260498 GALNS TRAPPC2L VPS9D1 ZNF276 MED11 AC091153.4 COX10 COX10-DT BLMH
RAD51D PSMB3 LOC124904009 UTP18 C17orf67 GNA13 JPT1 SLC25A19 PRPSAP1 SPHK1 SEPTIN9 FAAP100 OXLD1 CCDC137 HGS ARL16 MCRIP1 AFG3L2 TRAPPC8 MIDN AC012615.1 PLEKHJ1 SF3A2 MYDGF PRDX2
THSD8 HACL2 MIR3188 KXD1 ZNF507 CEBPG AKT2 OPA3 SAE1 SPHK2 ISOC2 YWHAQ TAF1B E2F6 RAB10 SLC5A6 ATRAID PPP1CB SPAST CDC42EP3 ACYP2 CCDC88A SH2D6 AC062037.3 CNNM3
ENSG00000289135 TGFBRAP1 AC017002.6 TSN CCNT2 ENSG00000224043 QTMAN ENSG00000213160 SSB FKBP7 AC005540.1 PNKD DIS3L2 THAP4 ATG4B D2HGDH AC114730.1 ADISSP PYGB RALY RALY-AS1 RBM39 ENSG00000289872 TTPAL CEBPB-AS1
ADNP ADNP-AS1 RAE1 NELFCD ENSG00000285091 RPS21 RPS21-DT SLCO4A1 YTHDF1 TCEA2 GART PISD GGA1 JOSD1 DESI1 XRCC6 ENSG00000182057 MCAT TBC1D5 NGLY1 GLB1 TMPPE GOLGA4 SEC22C PTPN23
PTPN23-DT GNAI2 HYAL2 MAPKAPK3 DCAF1 RAD54L2 DUSP7 ARF4 ENSG00000272146 FOXP1 NFKBIZ SLC35A5 ATG3 RPN1 ENSG00000288996 ANAPC13 CEP63 ENSG00000288700 SSR3 LINC00886 LEKR1 USP13 POLR2H RFC4 ST6GAL1
ATP13A3 ENSG00000233058 TNIP2 AC097382.3 PI4K2B NFXL1 BMP2K-DT SEC31A H2AZ1 ENSG00000245322 AF213884.3 CISD2 PAPSS1 MFSD8 ABHD18 CENPU LPCAT1 MRPS30 AC008937.1 SREK1 AC025442.1 ANKRA2 UTP15 HOMER1 RHOBTB3
RGMB RGMB-AS1 PAM CCDC112 TMED7 TMED7-TICAM2 LMNB1 PRRC1 PITX1-AS1 APBB3 SLC35A4 GRPEL2 ENSG00000285736 PHYKPL ZFP62 TRIM52 ENSG00000248275 RPP40 FARS2 LYRM4 VARS1 UQCC2 CUL9 ZNF318 ENSG00000287055
PHF3 PHIP MANEA MANEA-DT MTRES1 AFG1L ENSG00000287044 ZBTB24 ZBTB24-DT GOPC DCPH1 RMND1 ARID1B SOD2 WDR27 C6orf120 ENSG00000285733 AC073957.1 PSMG3 PSMG3-AS1 CHST12 USP42 DAGLB BZW2 POLR1F
SP4 ENSG00000290069 NUP42 OSBPL3 LANCL2 CHCHD2 PMS2P3 PHTF2 TMEM60 AKAP9 TRIP6 MIR6875 FIS1 CBLL1 CBLL1-AS1 MRPS33 EZH2 ABCB8 INSIG1 NCAPG2 NEIL2 LONRF1 SLC39A14 WRN PURG
POFUT3 IKBKB IKBKB-DT VDAC3 TCEA1 LYPLA1 OTUD6B OTUD6B-AS1 CCNE2 ENSG00000289050 ST3GAL1 ENSG00000261220 TOP1MT EEF1D TIGD5 ZNF34 BAG1 NFX1 TRMO AL499604.1 AL359710.1 WDR31 C5 TTLL11 RBM18
MRRF NEK6 SLC25A25 ENSG00000204055 ABL1 SSNA1 ANAPC2 IRAK1 MIR718 FUNDC2 NOC2L C1orf159 AGTRAP RHCE MACO1 ENSG00000290006 NUDC SNHG12 SNORA16A EPB41 MATN1-AS1 ENSG00000233246 RLF MAST2 PIK3R3
OSBPL9 USP1 AK4 SYDE2 CLCC1 KRTCAP2 MSTO1 MEF2D ENSG00000289141 RABGAP1L RABGAP1L-DT ENSG00000230124 IER5 ENSG00000289589 TIMM17A ENSG00000288934 PPP1R15B RAB29 AC119673.1 CD55 COA6 COA6-AS1 PFKP ZNF487 HERC4
TACR2 TYSND1 BMPR1A AC067750.1 LIPA BTAF1 IDE TCTN3 HPS1 HPS1-AS1 ENSG00000289758 LZTS2 C10orf95 CACUL1 RNH1 RHOG FAR1 HTATIP2 METTL15 RCN1 EIF3M NUP160 ENSG00000288852 PPP1R14B PPP1R14B-AS1
SAC3D1 FOSL1 LRFN4 C11orf24 LOC105369363 LTO1 ENSG00000285693 RPS3 SNORD15A SRSF8 DDX10 CFAP68 FDXACB1 ENSG00000258529 BUD13 BUD13-DT RAD52 ERC1 AC004803.1 SLC38A4-AS1 RAPGEF3 SLC48A1 TNS2-AS1 MYG1 MYG1-AS1
ATP2A2 ORAI1 TMEM120B ZNF140 ENSG00000230641 ENSG00000234772 NEK3 PARP2 AL355075.4 RPPH1 PRPF39 PRPF39-DT ATG14 KTN1 HSP90AA1 GOLGA8A ZNF770 SPRED1 LYSMD2 TRIP4 TIPIN RPLP1 CHRNA5 RASGRF1-AS1 MTHFS
AC015871.7 RCCD1 ENSG00000258384 MEF2A UNKL CLCN7 EME2 MRPS34 HAGH FAHD1 ECI1 ELOB AC092117.1 HMOX2 NMRAL1 CDIP1 DNAAF8 ANKS3 ALG1 RBBP6 ENSG00000280607 ENSG00000288983 FBRS AC135048.2 CFAP20
ENSG00000260927 TANGO6 DHODH TMEM231 KARS1 ENSG00000166848 ZFPM1 ZC3H18 ENSG00000289151 ENSG00000224888 TLCD3A WDR81 CAMTA2 AC004771.3 ZBTB4 ENSG00000181222 AC129492.2 AC010761.2 TRAF4 FAM222B PIGW MYO19 MRM1 ACACA FKBP10
STAT5B UBTF TOB1 TRIM25 AC015912.3 AMZ2P1 KPNA2 AC005332.1 TNRC6C CYTH1 EIF4A3 ENSG00000279259 TEPSIN DUS1L QTGAL ENOSF1 NDC80 METTL4 ANKRD12 RBBP8 AC090912.1 MIR4741 FSTL3 ENSG00000288704 MEX3D
AP3D1 MIR6789 ENSG00000167774 RPS28 NDUFA7 GADD45GIP1 KCTD15 NUMBL EGLN2 HNRNPUL1 TOMM40 ENSG00000267282 VASP PPP5D1P CALM3 RPL18 GYS1 RUVBL2 ZNF551 ENSG00000269026 ZNF324B SLC27A5 MZF1 RPL23AP79 SOCS5
ENSG00000222005 PSME4 PCGF1 DUSP2 EIF5B LINC03124 ASNSD1 ASDURF ENSG00000286165 SF3B1 METTL21A TUBA4A TUBA4B GIGYF2 CFAP61 CRNKL1 GINS1 TM9SF4 PARD6B RWDD2B TTC3 PIGP C2CD2 ZBTB21 PKNOX1
CFAP410 AP001062.2 PEX26 AC016027.1 ENSG00000288683 MRPL40 TXNRD2 GRK3-AS1 GRK3 ZNRF3 Z82244.2 GCAT SAMM50 PARVB SETD5 LOC105376975 OXSM STT3B MLH1 EPM2AIP1 XYLB TCAIM AC104187.1 APEH PPP4R2
